RNA polymerase II C-terminal domain phosphoserine binding
Sus scrofa, Gene Ontology annotations

Binding to phosphorylated serine residues in the C-terminal domain of RNA polymerase II.

Identifier: GO:1990269
Synonyms: RNA Pol II C-terminal domain phosphoserine binding; RNAP II C-terminal domain phosphoserine binding
Parent terms: is a phosphoserine residue binding; is a RNA polymerase II C-terminal domain binding
Aspect: molecular function
Evidence codes: IBA biological aspect of ancestor; IEA electronic annotation

Genes annotated directly (5):
- LEO1 (LEO1 homolog, Paf1/RNA polymerase II complex component): enables, IBA
- PCIF1 (phosphorylated CTD interacting factor 1): enables, IEA
- RTF1 (RTF1 homolog, Paf1/RNA polymerase II complex component): enables, IBA
- SCAF4 (SR-related CTD associated factor 4): enables, IBA; IEA
- SCAF8 (SR-related CTD associated factor 8): enables, IEA
